# Human papillomavirus type 102 E7 protein

Organism: Homo sapiens
Source: Enrichr library Virus-Host PPI P-HIPSTer 2020
Set type: human proteins that interact, or are predicted to interact, with a virus or viral protein
Resource: http://phipster.org/

Genes (13):
ADRB2, ESR1, GRB2, HLA-DMA, MCM2, RB1, RBL1, RBL2, SRC, STAT1, STAT3, SUMO2, VARS1
